Organism: Homo sapiens
Source: GenCC gene-disease validity submissions

Genes (1):
- PRPF4 (pre-mRNA splicing tri-snRNP complex factor PRPF4): strong (autosomal dominant, Labcorp Genetics (formerly Invitae)) PMID:24419317 PMID:25383878; definitive (autosomal dominant, G2P); strong (autosomal dominant, PanelApp Australia) PMID:24419317 PMID:25383878

Disease: retinitis pigmentosa 70
Identifier: MONDO:0014400
